Organism: Xenopus tropicalis
Source: Alliance of Genome Resources disease annotations
Evidence codes: IEA electronic annotation

Associated genes (1):
- brip1 (BRCA1 interacting DNA helicase 1): implicated via orthology, IEA based on BRIP1 (Hsa)

Disease: Fanconi anemia complementation group J
A Fanconi anemia that has material basis in homozygous or compound heterozygous mutation in the BRIP1 gene on chromosome 17q22.
Identifier: DOID:0111097
Synonyms: FANCJ
Parent terms: is a monogenic disease; is a Fanconi anemia
